HMCB SKIN
Homo sapiens, Enrichr library Cancer Cell Line Encyclopedia

Set type: genes highly expressed in a cancer cell line relative to other lines
Resource: https://portals.broadinstitute.org/ccle/home

Genes (196):
GIPC3, DHX36, TRIM62, ZNF536, CD96, CNST, SEZ6L, H1-9P, WSCD1, CREM, RPS19BP1, LOC100505989, AFDN, CADM4, LPL, NPTX2, P2RY1, GATA5, IL18R1, PCDHB18P, LINC00312, SOX5, BIN3-IT1, AMER2, HR,
VASH1, SLC24A3, ISCA1, GSTA3, GSC, DLGAP2, LOC284561, MTMR9LP, STXBP5, SOX8, TOMM22, TCF24, CNDP1, DACT2, KCNQ3, MOG, LOC541472, ADAMTS17, NEUROG2, COL9A1, TRIM58, PLAC4, BMPER, LOC100507351, SLITRK2,
PLXNB3, SLC6A12, RFTN2, TBX18, SCARA5, GALR1, BAALC, ADRA1B, TNRC6C, B3GAT1, FLT1, FAM135B, ABCB4, LOC400550, COLEC10, PIEZO2, WSCD2, SYNJ1, SLC35F3, MEGF10, GPR83, CDH19, LRCH3, ACTL8, SSUH2,
THAP7, TNFRSF19, RXRG, STAT5B, PCDH10, ITGA9, ADCY2, RAE1, SNRK, TRPM3, CLCN2, NLGN4X, ANKS1B, FGFRL1, CHRM5, LOC100127888, CLEC12B, C2orf72, TMEM132D, CHL1, CHADL, ZNF74, PFDN4, GNAL, SOX11,
ITIH5, RIMS1, PTGDS, OTOGL, ATP6V0A4, FST, FRMD7, TMEM255B, RORB, B3GNT7, POLR2F, EPHA7, LRRN1, CRKL, FARP2, PAX3, OPCML, LINC02905, NEU4, SCARF2, BARX2, IGSF21, GLI2, PDE3A, FAM216B,
COL22A1, NR4A1, LRRC4B, COL11A2, SNAP29, CLDN20, LOC386597, TTL, SNAI1, TCEAL7, SORBS1, JOSD1, C1orf105, OPN5, BIN3, HS3ST2, LZTR1, TF, ENKUR, LOC100506165, ZNF560, FOXC2, CMTM5, ANKRD54, MRO,
NFASC, PAX9, CIMAP1C, NETO1, SGIP1, MAF, GAK, AK8, KCNIP1, SGCZ, PARD3B, FGF9, PCK1, ONECUT1, SLC7A2, SOX10, SLITRK3, MGC16025, FAM9B, GATA4, GRM8, PRB1, ADARB2, TNFSF8, IL33R,
HCCAT5, CUL4A, GPAT4, MIR9-1HG, PMP2, PNLIP, NLGN1, RBBP8NL, LOC340037, KIF25, CD200, KLHL22, LOC100506388, LOC93432, PCDHB8, COL11A1, CDYL2, LDB2, LRRTM2, EN2, TRPV2
